Phenotype: chondrodystrophy
Species: Rattus norvegicus
Database: Rat Genome Database, Mammalian Phenotype annotations
Description: abnormal development of the cartilage primordia of long bones, resulting in abnormally short extremities but normal head and trunk
Identifier: MP:0002657
Parent terms: is a abnormal skeleton development

Genes whose perturbation gives this phenotype (1):
- Col2a1 (collagen type II alpha 1 chain): PMID:10853827
